GO term: long-chain-alcohol O-fatty-acyltransferase activity
Species: Dictyostelium discoideum
Database: Gene Ontology annotations
Description: Catalysis of the reaction: a long-chain-alcohol + acyl-CoA = a long-chain ester + CoA.
Identifier: GO:0047196
Synonyms: wax ester synthase activity
Parent terms: is a acyltransferase activity, transferring groups other than amino-acyl groups
Aspect: molecular function
Evidence codes: IEA electronic annotation

Genes annotated directly (1):
- dgat1 (diacylglycerol O-acyltransferase 1): enables, IEA
